Organism: Homo sapiens
Source: Enrichr library PheWeb 2019
Set type: genes mapped to variants associated with a trait
Resource: http://pheweb.sph.umich.edu/

Genes (11):
- AC006455.1
- ATP6V1H (ATPase H+ transporting V1 subunit H)
- DELE1 (DAP3 binding cell death enhancer 1)
- ENSG00000267228
- GRHL2 (grainyhead like transcription factor 2)
- HDHD2 (haloacid dehalogenase like hydrolase domain containing 2)
- IER3IP1 (immediate early response 3 interacting protein 1)
- INSIG2 (insulin induced gene 2)
- KATNAL2 (katanin catalytic subunit A1 like 2)
- SKOR2 (SKI family transcriptional corepressor 2)
- TTC8 (tetratricopeptide repeat domain 8)

Gene list: Unspecified polyarthropathy or polyarthritis
